Organism: Rattus norvegicus
Source: Rat Genome Database disease ontology annotations
Evidence codes: ISO sequence orthology

Genes annotated directly (1):
- Cdk5 (cyclin-dependent kinase 5): ISO from OMIM; ISO from ClinVar PMID:25741868

Disease: lissencephaly 7 with cerebellar hypoplasia
A lissencephaly characterized by lack of psychomotor development, facial dysmorphism, arthrogryposis, and early-onset intractable seizures resulting in death in infancy that has material basis in homozygous or compound heterozygous mutation in the CDK5 gene on chromosome 7q36.1.
Identifier: DOID:0112231
Synonyms: CDK5-RELATED CONDITION; LIS7
Parent terms: is a lissencephaly; is a autosomal recessive disease; is a cerebellar hypoplasia
